Organism: Candida albicans SC5314
Source: Gene Ontology annotations
Aspect: molecular function
Evidence codes: IBA biological aspect of ancestor

Genes annotated directly (3):
- CAALFM_C401760WA (peptide alpha-N-acetyltransferase): enables, IBA
- NAA20: enables, IBA
- NAT5 (peptide alpha-N-acetyltransferase subunit): enables, IBA

Further genes annotated to more specific terms (2):
CAALFM_CR10400WA, NAT4

GO term: protein-N-terminal amino-acid acetyltransferase activity
Catalysis of the reaction: acetyl-CoA + an N-terminal L-alpha-aminoacyl-[protein] = CoA + H+ + N-terminal Nalpha-acetyl-L-alpha-aminoacyl-[protein].
Identifier: GO:0004596
Synonyms: acetyl-CoA:peptide alpha-N-acetyltransferase activity; acetyl-CoA:peptide nalpha-acetyltransferase activity; nalpha-acetyltransferase activity; peptide alpha-N-acetyltransferase activity; protein N-terminal acetyltransferase activity
Parent terms: is a protein N-acetyltransferase activity
Child terms with annotated genes: protein N-terminal-serine acetyltransferase activity (2); protein-N-terminal-glutamate acetyltransferase activity (1)
